Organism: Homo sapiens
Source: ChEA3 tissue library, endocrine glands
Content: genes co-expressed with the factor in samples of this tissue

Co-expressed genes (300):
SPRED1, AFF1, RYK, CLIP4, FCHO2, ZNF84, ITSN2, SLC5A3, LRIG3, GFPT1, ZHX2, ST3GAL1, CYRIA, KDM4C, HEG1, PLPP3, SNX1, ZNF507, CAPN7, TSHR, ITPR3, RP11-437B10.1, EPS8, FZD1, JMY,
TMCC3, TRAK2, ST6GAL2, EDEM1, MAP3K1, NT5C2, PHIP, NTRK2, PDIK1L, IKZF2, ZNF740, OCLN, ACVR1, UNC5C, MARCHF7, PUM2, RCOR3, SETD5, TLE3, CTBP2, SPTLC3, FAM174B, NR2C2, DOCK9, RANBP2,
ZNF148, NAB1, TNKS, CCNI, PJA2, NAV2, REST, JADE1, SLC39A10, MAOA, NF1, ZBTB33, TNIK, RP11-162G10.1, CCDC187, MAPK14, BICD1, FMR1, PDIA3, NPNT, PIAS1, FBXL2, SPRING1, TMEM243, ZNF772,
NPHP4, RUFY3, TTC3, NUP98, MATR3, SETX, MAP3K2, CTC-471F3.5, RALGAPA2, MBTD1, DOCK3, FSCN1P1, USP34, TBL1XR1, ZNF678, ZFC3H1, SNX5, TCF20, ATXN1, ZDHHC2, FNDC3A, HIPK1, NBAS, RP11-530N7.2, DIS3,
RNF146, PTP4A2, ERBIN, ZNF518B, RABGAP1, GTF3C1, SH3BGRL2, ADAM10, GPBP1L1, PTPRM, ATF7IP, DMTF1, BNIP3P30, PARP14, GOLGA4, APLP2, EPC2, BBS9, SP1, PKP4, UBE3A, SALL1, KMT2A, DIDO1, PDE8B,
DDX31, EFR3A, PCM1, RBBP9, PPP6R3, EIF4B, PIK3R4, ITGB3, DCDC2B, TENM1, OMG, NECTIN3, ASAP2, FRMD3, SLC2A10, ZNF594, ZNF736, MCTP2, ST3GAL5, ESYT3, EPM2AIP1, CELSR2, RP11-342L8.2, KAT6B, SIPA1L2,
RAPGEF3, SACK1B, RAPH1, PLOD2, LRRC37A4P, NIPAL3, AP000769.1, MUC15, ZNRF2, GOLGB1, BPTF, EFCAB13, RGPD6, ZBTB26, RNF169, NFXL1, TOMM20, DOCK11, BICRAL, MDN1, GPCPD1, ABI2, MKRN5P, RAPGEF2, DHRS3,
PTPN9, NR1D2, TRIM33, MPDZ, RPS6, KIAA1671, N4BP2, MON2, VEZF1, ANKS6, TRIM2, CDCA4P1, EGFR, CEP128, CREBBP, GCNT1P1, ZNF727, NMNAT1P1, PBRM1, CEP57, KLHL14, TASOR2, CDK13, FER, CPVL,
ATP13A4, CPLANE1, SLC11A2, LCLAT1, ALG13, ZNF91, VPS13D, GLIS3, ERCC6, PIWIL1, TRPC5, DMXL1, RP11-677M14.6, PTPRJ, ICE1, SCAF8, SNX33, TOP2B, VEZT, LIPG, EIF4G3, HIP1, UACA, ZMYM2, BIRC6,
RP11-114N19.5, GABRE, ATF2, AC005042.2, ZNF676, PDS5A, RELCH, CERS4, BMP2KL, DOCK5, PPP2R5A, ODF2L, ARHGEF17, FNBP1L, CTD-2553L13.7, RP11-255H23.2, ITPRID2, RP11-6J24.3, PCDH1, KRTAP5-11, ZNF682, HYDIN2, NIPBL, TENT2, ABHD17C,
RNF144B, SFTA3, MAGI3, TP53BP1, HOMER1, DDX3P1, SF3B1, SLC41A1, OR10AD1, MTR, ZNF214, MTHFR, BRWD3, ALDH5A1, TGFBR1, MACF1, RP13-36G14.3, ZZZ3, OLFML2A, REV1, RPN2, ATP8B1, WAPL, LRBA, RP11-602M11.4,
TMED3, GLCCI1, CMTR2, TPMT, POLR3DP1, TOGARAM1, TMEM215, ALMS1, PTCHD4, STXBP6, AFDN, SPEN, SWAP70, MED13, VEGFC, HDAC1, ASAH1, SLC2A3P2, RALGAPB, FGD6, BHLHE41, PPP1R21, KANSL1, CTC-493P15.2, PAK1

Transcription factor: ZNF770 (zinc finger protein 770)
